# regulation of type II interferon-mediated signaling pathway

Organism: Bos taurus
Source: Gene Ontology annotations
Aspect: biological process
Evidence codes: IBA biological aspect of ancestor; IEA electronic annotation

Any process that modulates the rate, frequency or extent of an interferon-gamma-mediated signaling pathway.

Genes annotated directly (3):
- CDC37 (cell division cycle 37, HSP90 cochaperone): involved in, IBA
- PARP14 (poly(ADP-ribose) polymerase family member 14): involved in, IEA
- PARP9 (poly(ADP-ribose) polymerase family member 9): involved in, IEA

Further genes annotated to more specific terms (4):
PTPN2, OTOP1, NLRC5, TXK

Identifier: GO:0060334
Synonyms: regulation of immune interferon signaling pathway; regulation of interferon-gamma-mediated signaling pathway; regulation of interferon-gamma-mediated signalling pathway
Parent terms: is a regulation of cytokine-mediated signaling pathway; is a regulation of response to type II interferon
Regulates: regulates type II interferon-mediated signaling pathway
Child terms with annotated genes: positive regulation of type II interferon-mediated signaling pathway (3); negative regulation of type II interferon-mediated signaling pathway (3)
